# GPX8

Organism: Homo sapiens
Source: miEAA, NPInter mature

microRNAs (19):
- hsa-miR-494-3p
- hsa-miR-181c-3p
- hsa-miR-3143
- hsa-miR-181a-3p
- hsa-miR-4257
- hsa-miR-500a-3p
- hsa-miR-205-3p
- hsa-miR-4262
- hsa-miR-655-3p
- hsa-miR-192-3p
- hsa-miR-367-3p
- hsa-miR-106a-3p
- hsa-miR-32-3p
- hsa-miR-181b-5p
- hsa-miR-543
- hsa-miR-548c-3p
- hsa-miR-4317
- hsa-miR-181d-5p
- hsa-miR-664a-3p
